Organism: Homo sapiens
Source: Harmonizome dataset Klijn et al., Nat. Biotechnol., 2015 Cell Line Gene Expression Profiles
Set type: cell line
Association: gene-cell line associations by differential expression of gene across cell lines
Measurement: gene expression by RNA-seq

High expression (792):
UBE2K, ENOPH1, EIF4E, DNAJB14, MCFD2, CENPQ, NUP54, ANTXR2, STK16, SUMO1, GRPEL1, CDC26, G3BP2, STAMBP, METAP1, GCLC, PEX2, CEP20, LOC728730, FOSB, MIR3605, KLHL5, TYW5, IDS, ZMYM1,
TXNRD1, H2AZ1, GNG10, TIPARP, ADH5, YIPF6, FKTN, ZNF268, SF3B6, RPE, ABHD10, RBPJ, BZW1, COPS4, MSANTD3, BBX, MT-TR, PEX6, DNAJC25-GNG10, NT5E, TMEM35B, HPS3, CAB39, FOS, LINC00467,
MT1E, NCEH1, OTUB2, RABL3, ERLIN1, MORF4L2-AS1, RPL9, SRBD1, TICAM2, PDS5A, GCGR, ECPAS, SPRED1, PPP4R3B, CHM, LOC100130691, PPP1CB, PCNP, ANAPC10, MSL3B, ZC3H12A, LAMTOR3, OSGEPL1, ADAM8, DNAH2,
OCIAD2, CETN3, POLE3, NGEF, CTNNAL1, RALB, GPAT3, ASPH, TRAPPC3, SNIP1, ADAM17, RASA1, COXFA4L3, PRPF4, MRPS18C, RFC1, CRIPT, C2orf69, INIP, SUMO1P3, SUMO3, ZFAND5, GOLT1B, COQ10B, UBE2W,
TSPAN5, TMA16, PTBP3, SMARCAL1, MSN, PAQR3, BMAL2, MT-TW, HIF1A-AS2, MRPL1, ISCA1, TXN, F8, ARMC1, PLAU, QNG1, SDAD1, DPY30, ECT2, TIGD2, TBC1D22B, STK17A, SUSD1, TMEM245, SERTAD2,
YIPF4, GPN1, LIN54, SEMA4B, CDC27, SDHAF4, FRYL, PLEKHA3, RCHY1, EGR1, CDC25C, KCNIP4, LCORL, HPSE, PIK3CB, SEC22A, LOC100506411, PPP3R1, NCAPG, CPD, PHC2, C10orf55, TAF5, PTPN12, ATF1,
TRMT10A, ERCC6L, RAB31, MIR4435-2HG, PRIM2, COQ2, MAD2L1, MIR4647, APBB2, HAUS6, DEPDC1, VMA21, MMD, SNAPC5, CEBPZ, GNPDA2, FBXL5, DCBLD2, GPR156, ARL17A, YWHAQ, PGK1, KLF11, ACTG1, SELENOT,
CFAP251, MINPP1, VBP1, LITATS1, ZNF148, LOC653160, LOC100294341, RAB41, ZFAND1, DNAH5, LDHB, GPX3, CLIC2, KNSTRN, HMGA1, TM4SF1, TMED7-TICAM2, CACUL1, FBXO22-AS1, RAD23B, PAFAH1B2, NAF1, NETO2, VAMP7, CLDN12,
UGDH, DHX32, IDNK, QTGAL, SMURF2, EYS, MTMR1, ARHGAP11A, HPCAL1, TMEM33, DENND10P1, RPS10-NUDT3, PCGF1, GTF2H3, REEP3, MET, KANSL2, LOC100288181, IER3, NMT2, DHX36, MLF1, ADK, AK2, FBXO36,
WDFY3, F2RL1, HDGFL3, HSDL2, CD274, KCTD14, TPRKB, CEP97, MT2A, ZNF185, STIL, ERBIN, AOX2P, ARAP2, SRP68, METTL27, RNF135, CIP2A, KPNA1, CIMAP2, MAP7D3, LOC257396, PELO, SCOC, LOC100132215,
LRRC8C, PDCD10, GFPT2, SLC35B2, FTO-IT1, PALM2AKAP2, NSUN3, MECP2, CKS2, RPL39, SLC30A6, NFKBIZ, MRPS10, MRPL33, SUMO2, AEBP2, HIF1A, ZNF680, RBMX2, FBXW11, KCTD5, JUN, SCARF1, RPS10, TRIM6-TRIM34,
COX17, GUCA1B, GUF1, RAP1GDS1, CLVS1, CKAP2L, FASTKD2, ZNF451, AP2B1, PLEK2, ITGA6, PAPOLG, LOC649330, ZNF140, DTX2, LSM12, CSF1R, SLC4A7, TAF1A, PTGR1, SYTL3, PIGY, PTK2, DUSP5, CHIC1,
COPS2, PGGT1B, TOR1AIP2, WDHD1, MFSD8, ABITRAM, KANSL1L, CA13, TRPC1, GTF2E1, USP38, CLIC1, HNRNPCL1, LDHA, PARP8, MAP2K1, LSM6, CAV2, MYH15, MED21, RACGAP1, PRDM12, SELENOF, NCK1, PRR13,
TWF1, PLAA, YWHAG, LOC100506476, NRP1, FAXDC2, SPATS2L, FOSL1, CHAC2, SCARB2, UBE2F, SEPTIN2, EHBP1, BNIP3, TRIQK, HLTF, SNORA2C, YWHAZ, KIF20B, NUDT2, MTRFR, PCYOX1L, HERC6, RGS3, JPT1,
COX18, FBXO8, UBAP1, PPIE, ALG1L1P, PLPP3, ZBED8L, CALM2, ZMPSTE24, RNF181, MIR3614, ZNF718, EHD4, ENDOV, ATL3, VIRMA, FAM47E-STBD1, GEMIN6, STAMBPL1, LCOR, MTFR1, UBQLN1, RECQL, NUDT9, NFU1,
LY6K, MAP4K4, ELOC, RPGRIP1, CLTC, SEC62, KPNA4, RWDD4, SLAIN2, NELFE, COMMD2, ABRAXAS1, MED31, LRRC37BP1, TSPAN18, IMPA1, UBE2R2, SLC30A9, ZNF138, ATG4A, PIK3R4, EOLA2, OAZ2, RPS6KB1, EIPR1,
COPS7B, STBD1, SGMS2, GTF2H5, MYNN, PGM1, HJURP, CDC50A, PDE6D, TXNDC9, ERGIC2, MIR1291, PANX2, PPP2CA, RAP2B, SMIM30, DUT, LRP12, RLIM, NAGS, MISO1, FAM120A, C3orf52, TMEM225B, GABPB1,
ZNF487, KLHL2, AFAP1-AS1, E2F6, TRIM6, CARD19, ZCRB1, SAMD8, ZC3H12C, TMX3, GSTZ1, LIAS, MED20, UBE2E3, ANAPC13, TBC1D1, CCDC43, CWC22, MTCH1, ERO1A, SMURF1, BIRC5, KIAA0319L, PPCS, ORMDL1,
RLF, NHLRC2, ST7-OT4, MT-TH, GLTP, JPX, RMI1, SFR1, MDFIC, UBE2Z, EGLN3, METTL14, ITGB1, WDR54, SLC71A2, ANKAR, MIR3682, SNORA50A, FIBP, SGMS1, SELENOI, IFNGR2, LETM2, PTTG1, MSANTD3-TMEFF1,
PBDC1, CISD2, SYNJ2, SLC25A43, RNF5P1, GPR68, MOB4, CLIC4, WWP1, LRR1, ARFIP1, TRUB1, XRCC5, CDCP1, TRERF1, STN1, PFN2, BUB3, CRKL, UQCC6, TRIM34, FAF2, APOL3, CFP, ARID3C,
HROB, PTRH2, ACER3, MAGOH, FUT8, TRMT44, TRMT10C, HYAL1, TAF9B, LCK, MRPS23, MAPK6, UBALD2, SMIM15, TNFRSF10A, CFAP96, RPEL1, ARL5A, CHST11, PTPRJ, PMAIP1, ITGA2, NUDT3, MIR1244-2, GNA15,
GNPNAT1, COX16, CYRIB, CALHM2, NFXL1, TRAPPC12, UROS, ANKRD17, PLGRKT, UBR1, GMPS, STC2, CTSL, FBXO45, FEZ2, IL15, SNHG32, SGO2, ADPRHL1, ODF2L, ABHD5, MIR4315-1, MRPL19, MIR93, DDX60,
SMIM12, MRPL50, MTREX, MBP, RPS27A, DCK, CCNA2, SPOP, NAA25, SPOPL, ATP10D, AGFG1, TIPARP-AS1, HMGN2P46, VCF1, DNAJC14, NME7, MRPL14, ASNSD1, OARD1, AMMECR1, TMEM161B, TRAM2-AS1, GPX8, FAM162A,
GOLM1, ELK3, UHRF2, PRXL2C, RNF39, PSMD12, SLC10A7, RELL1, NKD2, GTF2B, GALNT6, IFT80, TMED7, HSP90B3P, MIR4461, FAM114A1, ERRFI1, DENND10, HLA-DMA, MND1, FLJ32255, GRAMD1C, GTPBP10, LEPR, RPL13AP20,
RBM7, RBIS, CKAP4, FLJ23867, USP50, TRIM23, DGUOK, BMP2K, SDC4, SLC9A7, TMEM116, MDP1, RBKS, MTHFD2L, UGP2, IRAK2, THAP9-AS1, GEM, BAG2, OCRL, ATP6V1A, SYNJ2BP-COX16, NMD3, OASL, RARG,
IFI27L1, SUPV3L1, PSMB2, MRPL42, CDS1, C11orf65, NT5C1B-RDH14, SLC31A2, SP100, MCL1, C9orf85, ACOX2, LOC100506674, SENP1, GCNT2, MTF1, CFAP53, GTF3C3, NUS1, MARCHF5, ABCC3, DHX8, ARL6IP6, NIM1K, STYXL1,
PRKAA1, MMGT1, GPBP1, SLC31A1, TMBIM6, FHL1, ITPRIP, DNAJC13, OSGIN2, MAIP1, MT-ND4L, PRKCI, IFIT1, BUB1, KHDC1, REPS2, RPL7L1, CCT4, SEMA7A, PLA2G12A, IDH1-AS1, H2BC4, TCEAL8, PTPDC1, USP8,
NSDHL, DUSP6, DNAJB5, ARL13B, SCAMP1, DUSP1, MRPL44, RPL24, NUDCD1, SNORD15A, SPTLC1, TRIM14, THAP10, FCHO2, BCL10, CEP126, NDUFB4, FOXJ3, HSD17B11, MDH1, EPN2, G6PD, GPAT2, TNFRSF10B, LINC01547,
KNDC1, SRFBP1, TRIM8, SNAPC1, TMEM101, BCL7B, SEC24B, MOB3A, ATAD1, TNNT1, HEXIM2, C10orf88, CARNMT1, LOC100507217, ARF2P, BABAM2-AS1, TNXB, SNUPN, TUBD1, NDUFAF2, IFI27L2, GPR75-ASB3, CTBS, NDC1, SKA2,
SIX4, MRPL3, UBC, HPRT1, ERICH6, LOC645405, ARL6, SENP8, MT1X, SRPK1, WBP1, ELOVL5, TMEM216, KLF6, PPIL1, ASB3, LIMA1, PDIA3P1, C1orf52, NDRG1, KLHL8, B3GALT4, TUBA1C, ADGRF3, UGCG,
SLC25A36, ZMYM4, HSD17B8, MMP14, CETN2, NSRP1, TTC7A, HRH1, GALNT10, YBEY, KLF10, CASP6, POLK, HP11026, TGFA, SEC24B-AS1, CDCA8, ACTRT3, SH3D19, HSBP1L1, MRPS22, PTEN, RNF7, PGM2, F3,
DHX40, GMPR2, EFHD2, MOCS2, INSIG2, AQR, GLO1, HLA-DMB, LPCAT1, JCAD, TFAM, CNBP, TJP1, FAM241A, DNAAF3, POLR1H, SLC67A1-AS

Low expression (781):
ADISSP RRN3P3 LHX4-AS1 LINC01311 SNAI3-AS1 CCDC183-AS1 CFAP119 TRIM66 SMG1P1 DDX12P SS18L1 CBFA2T2 FIZ1 XRCC1 RTL10 FBXW9 TMEM260 TBC1D20 SCARNA12 RALY CHKB-DT PI4KA NEURL2 LOC644656 DGCR6L
RAD51-AS1 TUBB1 NDUFA6-DT PRP4K C9orf163 LINC01560 TPI1P2 LOC100130357 LOC100288069 ANKRD23 ANKRD26 TNK2-AS1 OFD1 DRC3 ESS2 DIDO1 ITFG2 EME2 RAD52 LOC100507306 INE1 SLC13A3 DNAAF8 BMS1P4 LPCAT3
SNORA16A HES6 ENDOG CDK3 GEMIN8P4 NCOA6 LOC100505620 NRIP2 DDX31 TIA1 LOC100506486 NCOA5 UCP3 UFD1 SMPD3 TMEM170B WDR4 SNORD77 ANKDD1A MST1 ADCK1 PSMD6-AS2 RNF40 KANK3 LOC729603
TARBP1 LINC00342 INTS6-AS1 ABCA17P ZNF213 ETV2 MAN2A2 SDHAP2 AMIGO3 PGBD2 PVRIG CCDC61 ZGLP1 LOC100293704 SOS1-IT1 CIZ1 ZNF500 LOC100505951 RSRP1 BORCS8 WDR27 PSMA3-AS1 TPRN MED25 THAP8
EIF3C GNL3L SPOUT1 SMPD2 SNORD36C SNAP29 LOC100288778 CCDC183 DDX17 KMT2B ZNF668 ZNF767P CYB561D1 LOC100132356 LINC00174 CROCCP3 CHKB-CPT1B FAM193B CCNL2 OTUD3 LOC440434 SNAPC4 SPRN DNAJC28 PHKG2
SLC26A6 NKTR UVSSA ZBTB40 GNG13 PPP1R12B DFFB MARCHF1 IQCB1 TXNRD2 MTG2 CD2BP2 GTPBP6 PDXDC2P UCKL1 ZBTB26 U2AF2 SLC16A1-AS1 VPS16 CC2D1B PPAN COL11A2 DDX27 ABHD16B SEC31B
GPT CHKB IBA57 PPIL2 LOC155060 SSNA1 INCA1 SNORA24 DGCR2 SLC26A1 SLC25A1 CENPT ZSWIM1 NPIPB3 LRCH3 LOC644794 IRGQ BORCS8-MEF2B NPIPB11 ZNF70 AP5Z1 PROSER3 LOC401320 SPATA33 DNAJC3-DT
TOR2A FBXL6 TAF4 GTF2F1 GEMIN8 LOC100506379 MAU2 KLHL17 TANGO2 KDM6B LCAT IL17RA MIR3615 ACTR5 TFPT DICER1-AS1 CGREF1 PRDM2 TSNAXIP1 INPP5E ZNF587 MIR4695 ZBTB34 MAMDC4 SARS2
TMEM80 HCN3 LTC4S USF2 RASSF1 GUSBP11 STK11IP ACADSB ZNF407-AS1 URM1 BRD4 MIAT PIGU RBM4B RABEP2 LOC100506124 LCA5L SNORD38A SNORD23 SUGP1 FAM227A MIR1279 CACNB2 STRIP1 PPAN-P2RY11
TBC1D17 GLYCTK FRMD8 SNHG12 CHRD FBF1 USP6 SCAND1 NME9 CPT1B ZZEF1 NOL12 KCNAB3 SNORA21 WDR88 SIMC1 SPNS1 SMA4 GOSR2 ZC3H4 C1QTNF3 PILRA TRMT2A FCSK MBD6
EMG1 DOP1A ANKRD13B ANKRD36 CS CYP2D7 LOC100506469 AKAP8 MIR4258 EDF1 BRF1 VRK3 GPR146 KBTBD8 TSSK4 SNORD73A ZC3H13 MTG1 CARS2 CLASRP SCARNA13 ZNF81 ZNF783 SNORA31 LOC100506257
SETD1A CHTF18 GPATCH1 DENND4B NFATC2IP HAUS5 GAPDHS ODF2 LOC100128288 H3P6 ANKS3 TTC14 SNORD47 SNORD56 RNF216P1 KHDRBS3 NPFF ZNF689 PPIEL PLA2G4B GORASP1 AHI1 CNOT3 LOC389765 NADK
RANBP10 LOC202181 DDRGK1 AFG3L1P TIMM10B TMEM201 TCF12 LOC100128077 HERC2P2 LDB1 KLHL22 SMG1P3 QTRT1 SLC35G1 NEURL4 SCARNA27 ARFGAP1 EZH1 MMP25 INAFM1 ZGPAT IGFALS CCDC126 PRPF6 SNORA17B
HNRNPUL2-BSCL2 PSMF1 CLCN6 PRR22 UBXN11 RANBP1 SLC35E2A SRCAP TNPO2 PKLR LINC00852 LOC100505991 AHCY CC2D2B PABPC1L ZNF446 TNFRSF25 CIRBP PPP1R12C STAB2 SNORD100 RGL4 SCARB1 OS9 KPTN
ZNF235 MYO9B VAMP1 ZNF79 PLAGL2 ANKRD16 LINC01004 SPATA25 CEP250 KCNK7 CDK5RAP1 FAM193A SMIM5 TXLNA HECTD3 UBQLN2 LINC01126 SLC7A6 PRDM15 MAN2B1 MED15 LOC100507395 IL18BP TSC1 SNORA66
CCNJ C19orf25 HIC2 SNHG11 NPPA-AS1 MASP2 CDH4 MIR1914 COQ8B LOC100506753 COPE AHSA2P ZNF276 PILRB ZNF12 RBM19 SMG9 DCAF13P3 COQ7 CCDC78 PKD1 TRAF6 CC2D1A AKAP11 CFAP157
CUL3 RFTN2 ZNF33B XYLB TMEM234 SLC16A1 SNRNP48 LINC01347 SLC9A8 LINC01176 SERPINF1 ZNF213-AS1 ZNF396 GNRH1 ABCC5 RHOT2 LOC644961 PKD1P1 LOC100128653 SETD4 TAS2R20 SAFB2 KHK PCSK4 LRRC73
LHX4 LSM14B HSPBP1 ZNF688 ARMC2 ZNF74 SUPT5H SH2B1 PRKCSH SNORD46 ABCB8 NISCH ZNF384 EHMT1 EMILIN1 MT-TS2 ACSL1 NSFL1C DNAI4 RNA28S5 ZBTB3 VMAC IRF2BP1 NEK8 GFOD2
C19orf47 RASGRP4 ZNF414 POMGNT2 REC8 LOC389906 GDAP1 ZNF764 CCDC121 ARRDC4 BICRA LINC01000 MRPL40 TTC21A PIDD1 MUM1 GCNT7 SMG5 MMP19 LINC00265 LOC150776 STAC3 CFAP44 LOC100130705 CCDC159
PAXX NATD1 BCDIN3D EPM2A LENG1 LOC100133039 MCOLN1 LOC100506551 EIF2S3 THAP3 ZDHHC18 ANKRD52 CRAMP1 VPS4A GOLGA3 ASB16-AS1 HUS1 MVD ZNF335 SAMD15 SURF6 SLC7A5P1 FANCA NDUFV1 GHRL
NAA16 MIR4793 LOC100505716 FNBP4 TCEANC KNOP1 LOC100130987 HNRNPUL2 MIR324 ACAP3 EVL PRSS53 SLC7A5P2 CREBZF MAT2A NDOR1 MED22 SAP25 HIRA ACAA1 RPS21 KATNAL2 STKLD1 TAOK2 CPLANE2
SNORD94 INTS15 COQ6 LTBP1 NPRL2 BAP1 MBD1 EDC4 TARS3 NEB SLC23A3 PCOTH ZNF692 VASH1 MIR3916 MIR4750 SREBF2 TRMU SNORD36A GTPBP3 HCFC1 LOC171391 PIPSL CREBBP LOC100506596
KRI1 ERGIC3 MSS51 ZSCAN22 TRIM28 BRAT1 SFI1 ARMC5 ACHE PHPT1 RTN4R TOB1-AS1 TMEM191A CABIN1 SWSAP1 SLC2A4 AKAP3 MAVS IQCE ARHGAP33 CEP83 SAFB TADA2A PSMG4 SLC35E2B
PAN2 KCNC4 LINC02693 FAM217B WIZ USP2 LRRC47 CDIPT MAPK8IP1 CAPN7 DXO DCUN1D2 GHRLOS GDF9 CYSTM1 LOC100128908 TUBA8 CHMP4B LOC100130950 NOP2 TBC1D3 CCDC92 PKDREJ SNORA5A LMNTD2
DVL3 MIGA2 NOP53 PMPCA NARF-IT1 AKR7A3 ALMS1P1 PRRC2B AMH EID2 ZDHHC24 ZCCHC3 GTSE1-DT COG3 CYTH2 RBM42 RRBP1 ARPIN SNORA17A RNF216 STAG3L2 PEPD MAZ DLEU2L MED26
IGSF8 TMEM198B LRRC37A2 LOC399491 VASH2 RNF123 MICAL3 TYK2 ZNF337 DHX37 THUMPD3-AS1 UBOX5 MAPK7 ZNF324 SH3GLB2 MT-TL2 TSSK3 MIR570HG ADAT3 NNAT UCKL1-AS1 LOC692247 CNTLN ABCA15P ADRM1
CCDC9 GNMT TRIR DTNBP1 CHN2 RAPGEF1 TAF1C TSSK6 SPEN-AS1 GCNA DGCR8 CLN3 EBLN2 NAGK TAF6L MGC15705 DCTN2 TOGARAM2 LOC730183 YJU2B GBA2 PIAS4 KCNQ1OT1 KRABD2 ZNF576
HNRNPU PRKRIP1 RNF187 INO80E WWP2 SSR4P1 KMT5C WEE2-AS1 HSF4 LINC01521 LOC286437 MIR4442 TP53RK SF3A2 LOC100288123 SCAMP3 ZNF326 RRAGB LOC100506282 SLC2A6 LOC100128164 BRICD5 NAT9 LINC01089 MIIP
C20orf144 MICAL1 GPATCH4 KALRN NAA40 NRG4 LOC100630923 LRIG2 PNISR MVB12B DNAJC1 ZRSR2 LRRC37A3 RBM10 PSMG1 RTEL1 C8G GARRE1 TRMT61A MIR548AA1 ZNF224 WDR90 SUSD6 FAM229A LUC7L3
STPG3 TRIM52 SUGP2 ENKD1 BAZ2A PTPRCAP PDRG1 PEX3 EPB41L4A TMC2 MIR17HG DCXR SH2D3C LINC00115 DLL3 PRELID3A AIMP2 MIR4658 GPR157 RSKR FLACC1 MYPOP SETD1B ADD1 ISY1
SPHK2 TUFM DNAH7 POLN FBXL19-AS1 MAPK8IP3 CIAO3 ELMO2 GNB3 LRSAM1 TSLIG3C DCDC2B IKBKB LOC100379224 MIPEP ACIN1 OGT ZNRF2P2 CRIPAK CCDC97 NECAB3 PHF8 LOC100652894 TOP2B TCF25
LIAT1 ANAPC2 CDHR5 AURKC SDCBP2-AS1 FAHD2A

Gene list: NCI-H1373
